Organism: Danio rerio
Source: Alliance of Genome Resources disease annotations
Evidence codes: IEA electronic annotation

Associated genes (2):
- egln1a (egl-9 family hypoxia inducible factor 1a): implicated via orthology, IEA based on EGLN1 (Hsa)
- egln1b (egl-9 family hypoxia inducible factor 1b): implicated via orthology, IEA based on EGLN1 (Hsa)

Disease: familial erythrocytosis 3
A primary polycythemia that has material basis in heterozygous mutation in the EGLN1 gene on chromosome 1q42.
Identifier: DOID:0080338
Synonyms: ECYT3; EGLN1-RELATED CONDITION; GLRA2-RELATED CONDITION
Parent terms: is a autosomal dominant disease; is a primary polycythemia
